Disease: Giant Axonal Neuropathy
Species: Homo sapiens
Database: Rat Genome Database disease ontology annotations
Description: Rare disorder of INTERMEDIATE FILAMENT PROTEINS. The disease is caused by mutations in the gene that codes gigaxonin protein. The mutations result in disorganization of axonal NEUROFILAMENT PROTEINS, formation of the characteristic giant axons, and progressive neuropathy. The clinical features of the disease include early-onset progressive peripheral motor and sensory neuropathies often associated with central nervous system involvement (INTELLECTUAL DISABILITY, seizures, DYSMETRIA, and CONGENITAL NYSTAGMUS).
Identifier: DOID:9000462
Synonyms: GAN; Giant Axonal Neuropathy (GAN)
Parent terms: is a motor peripheral neuropathy; is a axonal neuropathy
Child terms with annotated genes: giant axonal neuropathy 1 (1); giant axonal neuropathy 2 (1)
Evidence codes: EXP inferred from experiment; IAGP association of genotype and phenotype

Genes annotated directly (1):
- GAN (gigaxonin): EXP from CTD; IAGP from ClinVar PMID:11053687; IAGP from ClinVar PMID:11062483; 16 more

Further genes annotated to more specific terms (1):
DCAF8
